Organism: Mus musculus
Source: Rat Genome Database disease ontology annotations
Evidence codes: IMP mutant phenotype; ISO sequence orthology

Genes annotated directly (1):
- Tyr (tyrosinase): IMP PMID:19436266; ISO from OMIM; ISO from ClinVar PMID:10671066; 4 more | treatment, ISO PMID:19436266

Disease: oculocutaneous albinism type IA
An oculocutaneous albinism that has material basis in an autosomal recessive null mutation of TYR on chromosome 11q14.3 with no residual protein activity.
Identifier: DOID:0070094
Synonyms: albinism 1; albinism I; ATN; OCA1; OCA1A; Oculocutaneous Albinism Type 1
Parent terms: is a Oculocutaneous Albinism Type I, Temperature-Sensitive
